# Temtamy syndrome

Organism: Rattus norvegicus
Source: Rat Genome Database disease ontology annotations
Evidence codes: ISO sequence orthology

A syndrome characterized by variable craniofacial dysmorphism, ocular coloboma, seizures, and brain abnormalities including partial or complete absence of the corpus callosum that has material basis in [zygosity of] mutation in the C12ORF57 gene on chromosome 12p13.31.

Genes annotated directly (1):
- Grcc10 (gene rich cluster, C10 gene): ISO from CTD; ISO from OMIM; ISO from ClinVar PMID:16199547

Identifier: DOID:0111621
Synonyms: C12ORF57-RELATED CONDITION; craniofacial dysmorphism-coloboma-corpus callosum agenesis syndrome; Craniofacial dysmorphism with ocular coloboma absent corpus callosum and aortic dilatation; Dysmorphism, corpus callosum agenesis and colobomas; mental retardation with or without craniofacial dysmorphism, ocular coloboma, or abnormal corpus callosum; Temtamy-Shalash syndrome
Parent terms: is a autosomal recessive disease; is a coloboma; is a syndrome; is a Agenesis of Corpus Callosum; is a Craniofacial Abnormalities
